Relations of Homo sapiens ZNF860 in curated interaction databases, through Pathway Commons

ZNF860 interacts with CEP70 (IntAct/BioGRID) [PMID 32296183]; KRTAP10-9 (IntAct/BioGRID) [PMID 32296183]; NXF1 (BioGRID) [PMID 22658674]; SHMT2 (BioGRID) [PMID 22658674].